Transcription factor: ZNF721 (zinc finger protein 721)
Species: Homo sapiens
Database: ChEA3, Enrichr query co-occurrence library
Content: the 300 genes that most often appear with the factor in gene lists submitted for enrichment analysis

Co-occurring genes (297):
NCOA3, EGR1, BHLHE40, LUC7L3, EPRS1, ZNF91, CTDSP2, GNPDA1, ZNF160, TXNIP, PRR11, MRPS7, N4BP2L2, HOOK1, PNISR, LRIG1, HNRNPA2B1, SLC38A1, HNRNPU, DDIT4, PGF, HSP90AA1, ITM2C, EIF4A2, PRNP,
ZFP36L2, MALAT1, BCLAF1, MRPS12, MT2A, RBM25, SLC38A2, B2M, POLR1B, KTN1, MATR3, HIF1A, HSPA1A, MT1X, PTMA, HMGB1, FTH1, ACTB, HSPA8, SRSF11, POLR1G, RPS29, JUN, RPL11, TFRC,
CEBPB, PPIG, DDX17, ZNF146, DEK, KIF5B, DDR2, DHX15, LRRFIP1, LCOR, HOOK2, TOB1, FEM1C, ATP8B1, MCM2, RPS3A, SRRM2, ZNF92, RPS23, TTC3, ZNF302, GNAS, EEF2, PXDN, SGK1,
JMJD1C, FOS, SF3B1, TRAF3, CHD9, UGP2, HMGB2, NFKBIA, ZNF493, RPL13A, ADM, IRS2, ID2, TOP2B, NAP1L1, NACA, HSP90AB1, SLTM, AURKB, CCNG1, NEAT1, CALM1, TUBA1A, ZNF680, NEK7,
ZNF638, AMD1, DDX5, PDPK1, MKNK2, BPTF, NPM1, EEF1D, PMAIP1, RPS6, CEBPZ, PHF3, NAMPT, TNPO1, DMTF1, IER2, RPS25, TUBA1C, RSRP1, SMC4, HSPH1, PTPRU, RESF1, EEF1A1, RPS24,
TPT1, BASP1, HNRNPA1, COLEC11, TRIM33, GAPDH, RPS3, NKTR, C2CD5, RB1CC1, RPL34, UBC, ACTG1, ANKRD12, AHNAK, NUCKS1, RPL9, LDHA, BBX, PCMTD1, RGS2, INSL6, TAF1D, ATM, SIRT1,
MBNL1, ATF4, SCAF11, FTL, CIRBP, OSBPL8, ALMS1, ARGLU1, RTN4, ARID4B, RAD21, FAM13B, USP34, SLC39A10, SERPINB8, H2AC6, NRIP1, BAZ2B, MRPL41, HNRNPH1, YWHAZ, ADD3, OGA, MAT2A, GOLGA4,
DPYSL2, CD2AP, RIOK3, SMC3, ZNF678, SDCBP, DNAJA1, RPL22, IFITM1, NFAT5, CLK4, VCAN, SRCAP, ZNF611, MARCKSL1, ANXA2, TMEM123, IFRD1, TUBA4A, RPS21, MYH10, SRSF5, PNN, ZNF33A, ZNF84,
BAZ1A, ITM2B, NIPBL, SON, DUSP12, PPP1CC, ERBIN, RPL8, LGALS1, ZNF644, RPL37A, ANP32B, KMT2C, SERINC1, DDX21, EIF1, PABPC1, KLHL24, CYP1B1, ZNF107, ZNF254, ESF1, MACF1, ID3, RPL5,
KLF6, TUBB2A, ZNF141, RBM39, H3-3B, CHD6, RPL28, UBB, PAPOLA, SOD1, IER3, XPO1, PSIP1, RNF4, RPLP0, REV3L, NUFIP2, WSB1, TUBA1B, ATP1B1, MCL1, PKN1, HMGN3, BEX3, EIF3E,
CHD1, PLEKHA1, PCF11, VPS13C, CSTB, BTG1, COX7C, ABCB1, SRSF7, TCF7L2, GLS2, KLF4, HNRNPDL, TMSB10, MGST1, RPS4X, MYL6, RPL36, PTBP2, NLRP6, EIF4G2, STAG2, UQCRB, NIBAN1, YWHAB,
RPL12, CA2, SLC7A5, SORL1, RSL24D1, ARPP19, SUZ12, PPIA, RPL15, CFL1, NOTCH2NLA, ZNF217, MTF2, DYNLL1, SACM1L, RPL23A, FDFT1, PHIP, OGT, DIP2A, EIF5, H2BC12
